azurophil granule (GO:0042582)
Homo sapiens, miEAA, GO Annotations indirect mature

microRNAs (251):
hsa-let-7a-5p, hsa-let-7b-5p, hsa-let-7c-5p, hsa-let-7d-5p, hsa-let-7e-5p, hsa-let-7f-2-3p, hsa-let-7f-5p, hsa-let-7g-5p, hsa-let-7i-5p, hsa-miR-103a-3p, hsa-miR-1185-1-3p, hsa-miR-1185-2-3p, hsa-miR-122-5p, hsa-miR-1224-5p, hsa-miR-1228-3p, hsa-miR-124-3p, hsa-miR-1248, hsa-miR-1250-3p, hsa-miR-125b-2-3p, hsa-miR-1273h-5p, hsa-miR-1301-3p, hsa-miR-1304-3p, hsa-miR-1307-3p, hsa-miR-130b-5p, hsa-miR-1321,
hsa-miR-1324, hsa-miR-1343-5p, hsa-miR-138-2-3p, hsa-miR-141-3p, hsa-miR-143-5p, hsa-miR-149-3p, hsa-miR-153-5p, hsa-miR-155-5p, hsa-miR-1827, hsa-miR-1908-5p, hsa-miR-192-3p, hsa-miR-192-5p, hsa-miR-193b-3p, hsa-miR-200a-3p, hsa-miR-202-3p, hsa-miR-205-3p, hsa-miR-20b-3p, hsa-miR-2114-5p, hsa-miR-215-5p, hsa-miR-216b-3p, hsa-miR-219b-3p, hsa-miR-2276-3p, hsa-miR-24-3p, hsa-miR-25-3p, hsa-miR-25-5p,
hsa-miR-26a-1-3p, hsa-miR-26a-2-3p, hsa-miR-26b-5p, hsa-miR-27a-5p, hsa-miR-302f, hsa-miR-3065-3p, hsa-miR-30a-5p, hsa-miR-30b-3p, hsa-miR-30c-1-3p, hsa-miR-30c-2-3p, hsa-miR-3120-3p, hsa-miR-3122, hsa-miR-3135b, hsa-miR-3145-5p, hsa-miR-3150a-3p, hsa-miR-3158-3p, hsa-miR-3163, hsa-miR-3173-3p, hsa-miR-3175, hsa-miR-3189-3p, hsa-miR-3190-5p, hsa-miR-320a-3p, hsa-miR-324-3p, hsa-miR-335-5p, hsa-miR-33a-5p,
hsa-miR-33b-5p, hsa-miR-342-3p, hsa-miR-34a-5p, hsa-miR-3606-5p, hsa-miR-3612, hsa-miR-3613-3p, hsa-miR-3652, hsa-miR-365a-3p, hsa-miR-365b-3p, hsa-miR-3664-3p, hsa-miR-3674, hsa-miR-3689a-3p, hsa-miR-3689b-3p, hsa-miR-3689c, hsa-miR-3714, hsa-miR-374a-5p, hsa-miR-374b-5p, hsa-miR-375-3p, hsa-miR-377-3p, hsa-miR-377-5p, hsa-miR-382-3p, hsa-miR-3913-5p, hsa-miR-3926, hsa-miR-3927-3p, hsa-miR-3929,
hsa-miR-410-3p, hsa-miR-4270, hsa-miR-4284, hsa-miR-4297, hsa-miR-4320, hsa-miR-4428, hsa-miR-4430, hsa-miR-4433a-3p, hsa-miR-4438, hsa-miR-4441, hsa-miR-4446-3p, hsa-miR-4449, hsa-miR-4453, hsa-miR-4457, hsa-miR-4458, hsa-miR-4468, hsa-miR-4478, hsa-miR-4480, hsa-miR-4482-3p, hsa-miR-4500, hsa-miR-450a-1-3p, hsa-miR-4538, hsa-miR-455-3p, hsa-miR-4638-5p, hsa-miR-4649-3p,
hsa-miR-4650-3p, hsa-miR-4667-5p, hsa-miR-4675, hsa-miR-4683, hsa-miR-4695-5p, hsa-miR-4700-5p, hsa-miR-4708-3p, hsa-miR-4716-5p, hsa-miR-4722-5p, hsa-miR-4728-5p, hsa-miR-4739, hsa-miR-4741, hsa-miR-4746-3p, hsa-miR-4751, hsa-miR-4756-5p, hsa-miR-4767, hsa-miR-4768-3p, hsa-miR-4776-3p, hsa-miR-4778-3p, hsa-miR-4789-5p, hsa-miR-4793-3p, hsa-miR-4799-5p, hsa-miR-484, hsa-miR-485-5p, hsa-miR-486-5p,
hsa-miR-5004-5p, hsa-miR-5007-5p, hsa-miR-504-3p, hsa-miR-505-5p, hsa-miR-508-5p, hsa-miR-5088-5p, hsa-miR-5089-5p, hsa-miR-510-5p, hsa-miR-512-5p, hsa-miR-513b-5p, hsa-miR-5192, hsa-miR-519a-3p, hsa-miR-519b-3p, hsa-miR-519c-3p, hsa-miR-532-5p, hsa-miR-543, hsa-miR-548ag, hsa-miR-548ai, hsa-miR-548av-5p, hsa-miR-548ba, hsa-miR-548k, hsa-miR-548n, hsa-miR-548s, hsa-miR-5579-3p, hsa-miR-5581-5p,
hsa-miR-5582-5p, hsa-miR-5588-3p, hsa-miR-5690, hsa-miR-5693, hsa-miR-5698, hsa-miR-570-5p, hsa-miR-600, hsa-miR-607, hsa-miR-6086, hsa-miR-615-3p, hsa-miR-647, hsa-miR-6499-3p, hsa-miR-650, hsa-miR-6513-5p, hsa-miR-6516-5p, hsa-miR-658, hsa-miR-663a, hsa-miR-665, hsa-miR-6720-3p, hsa-miR-6731-3p, hsa-miR-6731-5p, hsa-miR-6741-3p, hsa-miR-6746-5p, hsa-miR-6753-5p, hsa-miR-6754-5p,
hsa-miR-6757-5p, hsa-miR-6763-5p, hsa-miR-6771-3p, hsa-miR-6771-5p, hsa-miR-6779-5p, hsa-miR-6780a-3p, hsa-miR-6780a-5p, hsa-miR-6785-5p, hsa-miR-6787-5p, hsa-miR-6788-5p, hsa-miR-6789-3p, hsa-miR-6793-3p, hsa-miR-6799-5p, hsa-miR-6807-5p, hsa-miR-6808-5p, hsa-miR-6809-5p, hsa-miR-6813-3p, hsa-miR-6814-5p, hsa-miR-6825-5p, hsa-miR-6831-5p, hsa-miR-6842-3p, hsa-miR-6849-3p, hsa-miR-6871-5p, hsa-miR-6875-3p, hsa-miR-6878-5p,
hsa-miR-6881-3p, hsa-miR-6883-5p, hsa-miR-6884-5p, hsa-miR-6888-5p, hsa-miR-6890-3p, hsa-miR-6891-5p, hsa-miR-6893-5p, hsa-miR-7-5p, hsa-miR-7106-5p, hsa-miR-7111-3p, hsa-miR-7113-5p, hsa-miR-7151-3p, hsa-miR-7160-5p, hsa-miR-7844-5p, hsa-miR-7977, hsa-miR-8054, hsa-miR-8085, hsa-miR-8089, hsa-miR-8485, hsa-miR-877-3p, hsa-miR-887-5p, hsa-miR-890, hsa-miR-92a-3p, hsa-miR-939-5p, hsa-miR-940,
hsa-miR-98-5p
